NOTCH PATHWAY
Homo sapiens, PTMsigDB

Category: NetPath pathway sites

Proteins with sites that go up (21):
- AKT1 (AKT serine/threonine kinase 1): S473 up
- IL6ST (interleukin 6 cytokine family signal transducer): S782 up; Y759 up
- JAK2 (Janus kinase 2): Y1007 up; Y1008 up
- JAK3 (Janus kinase 3): Y980 up
- MAP2K1 (mitogen-activated protein kinase kinase 1): S218 up; S222 up
- MAP2K2 (mitogen-activated protein kinase kinase 2): S222 up; S226 up
- MAPK1 (mitogen-activated protein kinase 1): T185 up; Y187 up
- MAPK14 (mitogen-activated protein kinase 14): T180 up; Y182 up
- MAPK3 (mitogen-activated protein kinase 3): T202 up; Y204 up
- MAPK8 (mitogen-activated protein kinase 8): T183 up; Y185 up
- MAPK9 (mitogen-activated protein kinase 9): T183 up; Y185 up
- PRKCZ (protein kinase C zeta): T410 up
- PTPN11 (protein tyrosine phosphatase non-receptor type 11): Y542 up; Y580 up
- RELA (RELA proto-oncogene, NF-kB subunit): S276 up; S536 up
- SRC (SRC proto-oncogene, non-receptor tyrosine kinase): Y419 up
- STAT1 (signal transducer and activator of transcription 1): Y701 up
- STAT3 (signal transducer and activator of transcription 3): S727 up; Y705 up
- STAT5A (signal transducer and activator of transcription 5A): Y694 up
- STAT5B (signal transducer and activator of transcription 5B): Y699 up
- STAT6 (signal transducer and activator of transcription 6): Y641 up
- TYK2 (tyrosine kinase 2): Y1054 up; Y1055 up
